Organism: Rattus norvegicus
Source: Alliance of Genome Resources disease annotations
Evidence codes: IEA electronic annotation

Associated genes (1):
- Vsx2 (visual system homeobox 2): implicated via orthology, IEA based on VSX2 (Hsa)

Disease: isolated microphthalmia 2
An isolated microphthalmia characterized by autosomal recessive inheritance of bilateral profound microphthalmia without associated anomalies and with normal intelligence that has material basis in homozygous mutation in the CHX10 gene on chromosome 14q24.
Identifier: DOID:0060839
Synonyms: isolated clinical anophthalmia; MCOP2
Parent terms: is a autosomal recessive disease; is a isolated microphthalmia
